GO term: single-species biofilm formation on inanimate substrate
Species: Nakaseomyces glabratus CBS 138
Database: Gene Ontology annotations
Description: A process in which microorganisms of the same species attach to and grow on an inanimate surface such as a rock or pipe, and produce extracellular polymers that facilitate attachment and matrix formation, resulting in an alteration in the phenotype of the organisms with respect to growth rate and gene transcription.
Identifier: GO:0044011
Parent terms: is a single-species submerged biofilm formation
Aspect: biological process
Evidence codes: IMP mutant phenotype

Genes annotated directly (4):
- EPA6 (EPA6): acts upstream of or within, IMP PMID:15686569
- RIF1 (DNA-binding protein RIF1): acts upstream of or within, IMP PMID:15686569
- SIR4 (chromatin-silencing protein SIR4): acts upstream of or within, IMP PMID:15686569
- YAK1 (serine/threonine protein kinase YAK1): acts upstream of or within, IMP PMID:15686569
